Corticobasal degeneration
Homo sapiens, Enrichr library Rare Diseases AutoRIF ARCHS4 Predictions

Set type: genes associated with a disease
Resource: https://amp.pharm.mssm.edu/geneshot/

Genes (200):
TMEM127, CHMP4B, USF2, KCNAB2, KCNS1, RAPGEF1, NEURL4, CEND1, DNM1, BCL2L2, ABCA2, KIAA0930, LMTK3, SLC17A7, SNPH, CDC42BPB, SLC8A2, LAMP1, KIF5A, SYP, GRIN1, STXBP1, CPLX1, SIRPA, GRINA,
RAB3A, GABRD, NRXN2, FBXL16, LGI3, GNAO1, SDF4, GIT1, RPH3A, PNMA8B, NDRG2, DLG4, SNCB, MAP3K10, CTIF, PAQR6, SCN1B, TOLLIP, KCNJ9, PHYHIP, PPP3R1, ZER1, SPRYD3, TMEM151B, NGEF,
PNPLA6, ARHGEF25, SLC25A23, KCNJ4, CLPTM1, GAA, RAP1GAP, NUCB1, SPTAN1, UPF1, CAMTA2, MTURN, DCTN1, RP5-1187M17.10, KCTD2, NACC2, VSNL1, ANAPC2, PPP1R9B, FAM168A, NCS1, DIRAS1, SLC6A17, PSAP, PLEKHM2,
ARHGEF2, LMTK1, PIP5K1C, RAB5C, GNB1, SNAP25, FAM168B, HCN2, ATN1, CLIP2, DYNLL2, KIAA0513, STX1B, PTPA, AP1B1, ATP2B2, PRKACA, ADORA1, PLEKHB1, GABBR1, MTSS2, PPFIA3, TMEM63B, SYN1, SBF1,
KLC2, DGKZ, PDZD4, MAPK8IP1, ARF3, ADGRB2, RAB35, CALM3, GDI1, CHRM1, SYN2, ARHGEF11, PDXK, YWHAG, DAGLA, TPPP, GAS7, TPCN1, TEF, ADAM11, MADD, OGFR, TBC1D9B, IDS, NRGN,
RALGDS, IGSF8, SCAF1, PLD3, ARL8A, SEPTIN5, ABHD8, KCNC3, CAMKK2, TUBB4A, ATXN7L3, TOM1L2, DNAJC5, MAPK8IP3, GSK3A, AK5, THRA, YWHAH, LYNX1, WBP2, GABARAPL1, SPTBN4, SLC6A7, TAOK2, GPRC5B,
AGAP2, SYNGR1, FAIM2, EPB41L3, CPLX2, ATP1A3, CA11, NPTXR, CADM3, CLSTN3, CLCN7, KCNH3, RIMS3, SLC12A5, CHN1, CD81, TFE3, MAP1A, IQSEC2, PRKAR1B, FAM163B, AGAP3, BRSK1, MYO9B, IQSEC1,
PPP2R5B, KIF1A, ACAP3, SCAMP5, MINK1, PPP2R2C, PPP1R12C, SEPTIN4, PI4KA, ABR, CAMK2A, MAPRE3, PKD1, INF2, DNAJB2, PACSIN1, NCDN, ITPK1, CNTNAP1, MGAT1, ATP6V0C, B3GAT1, ASPNAT, PSD, HPCAL4
